intestinal epithelial cell migration
Rattus norvegicus, Gene Ontology annotations

The orderly movement of an intestinal epithelial cell from one site to another, often during the development of a multicellular organism.

Identifier: GO:0061582
Parent terms: is a epithelial cell migration
Child terms with annotated genes: colon epithelial cell migration (1)
Aspect: biological process
Evidence codes: ISO sequence orthology

Genes annotated directly (2):
- Tmigd1 (transmembrane and immunoglobulin domain containing 1): acts upstream of or within, ISO
- Ptpn11 (protein tyrosine phosphatase, non-receptor type 11): acts upstream of or within, ISO

Further genes annotated to more specific terms (1):
- Arsb (arylsulfatase B)
